Relations of Homo sapiens SNORD119 in curated interaction databases, through Pathway Commons

SNORD119 interacts with RNA18S5 (IntAct) [PMID 27184079].